GO term: regulation of muscle filament sliding speed
Species: Mus musculus
Database: Gene Ontology annotations
Description: Any process that modulates the velocity of muscle filament sliding.
Identifier: GO:0032972
Parent terms: is a regulation of muscle filament sliding; is a regulation of biological quality
Aspect: biological process
Evidence codes: IMP mutant phenotype; ISO sequence orthology

Genes annotated directly (2):
- Tnnc1 (troponin C, cardiac/slow skeletal): involved in, IMP PMID:10747195
- Tnnt2 (troponin T2, cardiac): involved in, ISO
